Organism: Homo sapiens
Source: miEAA, MNDR precursor

microRNAs (415):
hsa-let-7b hsa-let-7c hsa-let-7d hsa-let-7e hsa-let-7g hsa-let-7i hsa-mir-100 hsa-mir-106a hsa-mir-106b hsa-mir-107 hsa-mir-10a hsa-mir-10b hsa-mir-1179 hsa-mir-1180 hsa-mir-1181 hsa-mir-1183 hsa-mir-1202 hsa-mir-1207 hsa-mir-122 hsa-mir-1224 hsa-mir-1227 hsa-mir-1228 hsa-mir-1229 hsa-mir-1231 hsa-mir-1234
hsa-mir-1236 hsa-mir-1245a hsa-mir-1245b hsa-mir-1246 hsa-mir-1247 hsa-mir-1249 hsa-mir-1256 hsa-mir-1258 hsa-mir-125a hsa-mir-126 hsa-mir-1260a hsa-mir-1266 hsa-mir-127 hsa-mir-1271 hsa-mir-1273c hsa-mir-1275 hsa-mir-1286 hsa-mir-1287 hsa-mir-1290 hsa-mir-1293 hsa-mir-1296 hsa-mir-1297 hsa-mir-1299 hsa-mir-1301 hsa-mir-1303
hsa-mir-1305 hsa-mir-130a hsa-mir-130b hsa-mir-132 hsa-mir-1322 hsa-mir-1323 hsa-mir-133b hsa-mir-134 hsa-mir-135b hsa-mir-136 hsa-mir-137 hsa-mir-139 hsa-mir-140 hsa-mir-141 hsa-mir-142 hsa-mir-143 hsa-mir-144 hsa-mir-145 hsa-mir-1469 hsa-mir-146a hsa-mir-146b hsa-mir-1471 hsa-mir-147a hsa-mir-147b hsa-mir-148a
hsa-mir-148b hsa-mir-149 hsa-mir-150 hsa-mir-151a hsa-mir-151b hsa-mir-152 hsa-mir-154 hsa-mir-155 hsa-mir-15a hsa-mir-15b hsa-mir-17 hsa-mir-181c hsa-mir-181d hsa-mir-182 hsa-mir-1827 hsa-mir-183 hsa-mir-184 hsa-mir-185 hsa-mir-186 hsa-mir-187 hsa-mir-188 hsa-mir-18a hsa-mir-18b hsa-mir-1909 hsa-mir-190a
hsa-mir-190b hsa-mir-191 hsa-mir-1915 hsa-mir-192 hsa-mir-193a hsa-mir-193b hsa-mir-195 hsa-mir-196b hsa-mir-197 hsa-mir-198 hsa-mir-199b hsa-mir-19a hsa-mir-200a hsa-mir-200b hsa-mir-200c hsa-mir-202 hsa-mir-204 hsa-mir-205 hsa-mir-206 hsa-mir-208a hsa-mir-208b hsa-mir-20a hsa-mir-20b hsa-mir-21 hsa-mir-210
hsa-mir-211 hsa-mir-2110 hsa-mir-212 hsa-mir-214 hsa-mir-215 hsa-mir-216a hsa-mir-216b hsa-mir-217 hsa-mir-22 hsa-mir-221 hsa-mir-222 hsa-mir-223 hsa-mir-224 hsa-mir-2355 hsa-mir-23a hsa-mir-23b hsa-mir-25 hsa-mir-26b hsa-mir-27a hsa-mir-27b hsa-mir-28 hsa-mir-2861 hsa-mir-296 hsa-mir-297 hsa-mir-298
hsa-mir-299 hsa-mir-29a hsa-mir-29c hsa-mir-300 hsa-mir-301a hsa-mir-301b hsa-mir-302a hsa-mir-302b hsa-mir-302c hsa-mir-302d hsa-mir-302e hsa-mir-302f hsa-mir-30a hsa-mir-30b hsa-mir-30d hsa-mir-30e hsa-mir-31 hsa-mir-3148 hsa-mir-3151 hsa-mir-3163 hsa-mir-3186 hsa-mir-3196 hsa-mir-32 hsa-mir-320a hsa-mir-320e
hsa-mir-323a hsa-mir-323b hsa-mir-324 hsa-mir-325 hsa-mir-326 hsa-mir-328 hsa-mir-330 hsa-mir-331 hsa-mir-335 hsa-mir-337 hsa-mir-338 hsa-mir-339 hsa-mir-33a hsa-mir-33b hsa-mir-340 hsa-mir-342 hsa-mir-345 hsa-mir-346 hsa-mir-34a hsa-mir-34b hsa-mir-34c hsa-mir-361 hsa-mir-362 hsa-mir-363 hsa-mir-365a
hsa-mir-365b hsa-mir-367 hsa-mir-369 hsa-mir-370 hsa-mir-371a hsa-mir-372 hsa-mir-373 hsa-mir-374a hsa-mir-374b hsa-mir-375 hsa-mir-376b hsa-mir-376c hsa-mir-377 hsa-mir-378a hsa-mir-378b hsa-mir-378c hsa-mir-378e hsa-mir-378f hsa-mir-378g hsa-mir-378h hsa-mir-378i hsa-mir-379 hsa-mir-381 hsa-mir-382 hsa-mir-383
hsa-mir-384 hsa-mir-3940 hsa-mir-409 hsa-mir-410 hsa-mir-411 hsa-mir-421 hsa-mir-422a hsa-mir-423 hsa-mir-424 hsa-mir-425 hsa-mir-4257 hsa-mir-429 hsa-mir-4306 hsa-mir-431 hsa-mir-432 hsa-mir-433 hsa-mir-448 hsa-mir-449a hsa-mir-449b hsa-mir-449c hsa-mir-450b hsa-mir-451a hsa-mir-451b hsa-mir-452 hsa-mir-454
hsa-mir-455 hsa-mir-483 hsa-mir-484 hsa-mir-485 hsa-mir-487a hsa-mir-487b hsa-mir-488 hsa-mir-489 hsa-mir-490 hsa-mir-491 hsa-mir-492 hsa-mir-493 hsa-mir-494 hsa-mir-495 hsa-mir-497 hsa-mir-498 hsa-mir-499a hsa-mir-499b hsa-mir-500a hsa-mir-500b hsa-mir-501 hsa-mir-502 hsa-mir-503 hsa-mir-504 hsa-mir-505
hsa-mir-506 hsa-mir-507 hsa-mir-508 hsa-mir-510 hsa-mir-511 hsa-mir-513b hsa-mir-513c hsa-mir-517a hsa-mir-517c hsa-mir-518b hsa-mir-518c hsa-mir-518e hsa-mir-518f hsa-mir-519b hsa-mir-519c hsa-mir-519d hsa-mir-519e hsa-mir-520a hsa-mir-520b hsa-mir-520c hsa-mir-520d hsa-mir-520e hsa-mir-520f hsa-mir-520g hsa-mir-520h
hsa-mir-522 hsa-mir-523 hsa-mir-524 hsa-mir-525 hsa-mir-526b hsa-mir-527 hsa-mir-532 hsa-mir-539 hsa-mir-542 hsa-mir-544a hsa-mir-544b hsa-mir-545 hsa-mir-548b hsa-mir-548c hsa-mir-551a hsa-mir-552 hsa-mir-557 hsa-mir-561 hsa-mir-564 hsa-mir-567 hsa-mir-569 hsa-mir-570 hsa-mir-571 hsa-mir-572 hsa-mir-574
hsa-mir-575 hsa-mir-577 hsa-mir-582 hsa-mir-583 hsa-mir-584 hsa-mir-589 hsa-mir-590 hsa-mir-591 hsa-mir-592 hsa-mir-593 hsa-mir-595 hsa-mir-596 hsa-mir-598 hsa-mir-599 hsa-mir-600 hsa-mir-601 hsa-mir-602 hsa-mir-603 hsa-mir-605 hsa-mir-608 hsa-mir-610 hsa-mir-611 hsa-mir-612 hsa-mir-614 hsa-mir-615
hsa-mir-616 hsa-mir-617 hsa-mir-619 hsa-mir-621 hsa-mir-622 hsa-mir-624 hsa-mir-625 hsa-mir-627 hsa-mir-628 hsa-mir-629 hsa-mir-630 hsa-mir-632 hsa-mir-633 hsa-mir-635 hsa-mir-636 hsa-mir-637 hsa-mir-638 hsa-mir-640 hsa-mir-641 hsa-mir-642a hsa-mir-642b hsa-mir-646 hsa-mir-647 hsa-mir-648 hsa-mir-650
hsa-mir-652 hsa-mir-654 hsa-mir-655 hsa-mir-657 hsa-mir-658 hsa-mir-659 hsa-mir-660 hsa-mir-661 hsa-mir-662 hsa-mir-663a hsa-mir-663b hsa-mir-668 hsa-mir-671 hsa-mir-675 hsa-mir-708 hsa-mir-711 hsa-mir-718 hsa-mir-744 hsa-mir-758 hsa-mir-760 hsa-mir-765 hsa-mir-766 hsa-mir-767 hsa-mir-769 hsa-mir-873
hsa-mir-874 hsa-mir-885 hsa-mir-922 hsa-mir-92b hsa-mir-93 hsa-mir-933 hsa-mir-935 hsa-mir-938 hsa-mir-942 hsa-mir-944 hsa-mir-95 hsa-mir-96 hsa-mir-98 hsa-mir-99a hsa-mir-99b

microRNA set: Nerve sheath neoplasms
